microRNA set: Cdc34
Species: Mus musculus
Database: miEAA, NPInter mature

microRNAs (12):
- mmu-miR-1896
- mmu-miR-1961
- mmu-miR-196a-5p
- mmu-miR-196b-5p
- mmu-miR-207
- mmu-miR-320-3p
- mmu-miR-370-3p
- mmu-miR-674-3p
- mmu-miR-770-3p
- mmu-miR-874-3p
- mmu-miR-93-3p
- mmu-miR-98-5p
